Organism: Homo sapiens
Source: Harmonizome dataset DISEASES Text-mining Gene-Disease Association Evidence Scores
Set type: disease
Association: gene-disease associations from automated text-mining of biomedical literature
Measurement: association by text-mining

Genes (11):
ENDOU, GCH1, PSG9, LDHC, CSH1, CSH2, LDHA, PTER, B2M, SMUG1, PGR

Set: non-gestational choriocarcinoma
